Thioredoxin domain
Caenorhabditis elegans, WormEnrichr library InterPro Domains 2019

Set type: genes whose proteins contain a domain or belong to a family

Genes (9):
txdc-9, erp-44.2, trx-1, trx-2, pdi-2, pdi-1, pdi-6, prdx-3, png-1
